Compound: IOPANOIC ACID
Species: Homo sapiens
Database: DSigDB
Evidence: PubChem bioassay activity

Targets (5):
- ESR1 (estrogen receptor 1): Potency 5.3238 uM; Ratio Potency (uM) 5.32382 uM; Potency 8.1098 uM; Ratio Potency (uM) 11.012 uM
- NFE2L2 (NFE2 like bZIP transcription factor 2): Potency 23.5744 uM
- NR3C1 (nuclear receptor subfamily 3 group C member 1)
- PPARG (peroxisome proliferator activated receptor gamma)
- TDP1 (tyrosyl-DNA phosphodiesterase 1): Potency 9.0349 uM
